Organism: Homo sapiens
Source: miRecords validated targets

Validated targets (1):
- VEGFA (vascular endothelial growth factor A): PMID 18320040

microRNA: miR-302d
